Gene set: microtubule associated complex
Species: Homo sapiens
Database: Harmonizome dataset COMPARTMENTS Text-mining Protein Localization Evidence Scores
Description: Any multimeric complex connected to a microtubule. (Gene Ontology, GO_0005875)
Set type: cellular component
Association: protein-cellular component associations from automated text-mining of biomedical literature
Measurement: association by text-mining

Genes (518):
DCTN1 DNAH9 DYNC1H1 DNAH5 DNAH14 DNAH12 DYNLL1 INCENP DCTN2 AURKB PAFAH1B1 DYNLT1 CDCA8 BIRC5 COA8 NDEL1 CLIP1 DYNC2H1 BICD1 SERPINE2 ZW10 DNAI1 IGHV1-2 NUMA1 NUDC
BICD2 MYO5A DNAH8 KIF11 ZWILCH MAP1B MAPT DNAI2 MAP2 DNAH11 DYNC1LI1 DYNC1I2 NDE1 DYNLL2 MAP4 CENPE DYNC2LI1 DYNC1LI2 KIF1A KIF5B DYNC1I1 BCL2L11 HDAC6 SPDL1 ACTR1A
AURKC KIF2A DRC4 KIF23 BUB1B NME8 TUBA1A DYNLT3 CCDC39 KIFC2 KIF4A FKBP4 ATMIN BMF DCTN3 TPX2 DYNC2I2 DNALI1 RAB6A DNAAF1 CDK1 KLHL13 KLHL9 CCDC40 DYNLT2
IFT46 H3-7 DNAAF2 H3-3A H3-3B PLK1 ODAD1 DRC2 BUB1 ODAD2 SPAG6 ODAD3 CENPF RILP KIF3A KIFAP3 SNAPIN CALM3 CALM2 CALM1 HSP90AA1 DNAAF5 WDR19 IFT172 DYNLRB2
TROAP BICDL1 RPGR DNAAF11 KIF2C KIFC1 SNX4 PCNT NUDCD3 SGO1 HTT KIF20A TEKT2 KIF5A KIF15 CDK5 KIF16B IFT27 TXNDC17 DISC1 MAPRE1 PARD3 FOXJ1 PAK1 SPAG9
ZWINT PAGE4 IFT80 DYNLRB1 TTLL9 PLA2G7 SPTBN2 TRIM58 STAU1 MAP7 DCX DLGAP1 MIA2 DGAT2L6 MISP KIF5C SGO2 KIFC3 BRWD1 MAPRE3 MAP1S MYO6 DLC1 NME3 BDNF
SNX6 DNAL4 DNAL1 DYNLT4 DNAH1 DCDC1 DNAAF19 NME4 NME2 TRAK1 HOOK2 NUDCD2 DNAAF4 DAW1 PPP1R7 SUN1 MAP1A SYBU CNTLN CDC42 PARD6A JAKMIP1 CKAP5 CFAP161 IFT74
HMMR KTN1 DCTN4 BUB3 IFT52 MIS12 HSPB9 SPRR2B NR3C1 MLPH RHOT1 TP53 PVR DCTN6 RFX3 TXN CCDC62 IFT81 YWHAE DNAH10 RGPD3 KIF4B BAG3 TMOD4 RANBP2
HYDIN MAST3 MAPRE2 CENPC RSPH6A MKLN1 SYTL3 MAP6 DNAH7 HSPA4 CLASP1 NGF MAST4 CIB3 PTPA CETN3 DCLK1 CENPA DLG4 CHMP4C GOLGA3 RMND5A PPID HS3ST5 FGGY
PARD6G RAB27A HNRNPCL1 IFT88 KCNJ11 BARX2 KIF1B RAB35 MGAM STK31 DRC7 PHF12 KLK12 DLGAP5 TTC29 PRICKLE1 KIF1C FHIP1B RAB3IP FUT3 KIF3B TPGS1 YIF1B WWC1 CCP110
AMBRA1 GSDME NDC80 PRC1 RAB11FIP5 MTUS1 DCTN5 RAD21 CFI CAMK2A EPM2AIP1 SNPH DLGAP4 XPO1 ENTR1 NEK7 IFT22 IFT56 RSPH4A FEZ1 KLC3 ACTR1B KIF17 TRIM11 LMAN1
KLHL22 PCM1 FKBPL INSC NUF2 CDC14A OSTC PITX2 ACTA2 CSN1S1 SACK1D ANXA7 FBXL5 IFT57 GPHN RIC8A HTR2B TTL GAS2L3 NAT14 EML3 ATXN3 RAB8A MDN1 TRO
DNAJB1 TECPR1 NEK9 KNL1 TTC21B TTLL7 ECT2 GPR176 KIF21B DDX1 TACC3 RAB11A GTPBP4 WDR35 SNX5 STK38 NEK6 POTEI QTRT1 DNM2 SLK ACT POTEF PDE4B MBP
STK25 ATP11A HS3ST1 MYO7A SOD2 DST SLC3A2 SNX1 TGFBR2 RASSF3 RAB34 DENND5A ANK1 DPYSL2 GPC2 RABGAP1 SYP NIN POLL USO1 ACTG1 MARCKSL1 ADIG CDK18 ACTG2
GOLGB1 STUB1 ASTN1 MIR4315-2 MIR4315-1 GOLPH3 CUL3 MOBP RTCB NEK2 RCC2 TTLL6 ZMYND10 KLC2 RBM8A ODF1 KCNA5 MAGOHB MAGOH MNS1 SPAG1 APLP2 RACGAP1 C1D COPB2
PROP1 POLB KRT4 SUFU KCNC1 PSEN1 SLC25A16 CPNE1 SPEF2 TFRC DYRK1A PDLIM1 PLCH2 DAD1 NUP133 NTF3 BBS4 SRRM1 CDC27 RNF19A CDK16 CRB3 CORO1B EEA1 PLEKHB1
RHOBTB2 RAC2 LGALS4 CAPRIN1 PQBP1 DAP3 IL20RA PSMB1 ITIH3 AKAP9 KLHL21 COMMD1 RBBP7 ARL3 RAD23A NME1-NME2 AFG2A STMN1 GADD45A NBL1 HSPA2 KHSRP CDK5RAP2 EVI5 KMT2E
GAS2 OTP DSCAM SLC46A1 NSL1 ATOX1 SLC25A19 RAD23B HDGF SEH1L CTNNA1 ZNF135 VPS29 PKN1 NEUROD1 SENP3 CENPS FBXO5 EHD1 NPTXR CA2 IL13 SLC5A8 ILF3 CXCL5
ESCO2 HJURP AJUBA MYO1B CENPT STIL PRDX2 TOB1 FHOD1 GLI1 LDB3 KNTC1 FUBP3 INSM2 GRIP1 SMAD4 ARF1 GSTA3 GSTA4 TNFRSF14 GSTA2 CENPB RAB3D DNAJB13 SNX8
SUCLG2 GSTA1 CLASP2 PLK3 CCNB3 GSK3B STIP1 SLC4A5 MT-ATP8 RILPL2 PUS3 TRADD TPR NSF VAMP4 CAP1 TEKT1 ARHGAP21 CSN3 MREG RHO HNRNPU HAP1 TP53BP1 GPSM2
GCOM1 RFX1 KLHL2 RAB5A DOK3 PDE4D CHFR TULP3 VPS35 HMGN2 MRPS7 PAK4 RIPK1 FZR1 PIN1 YIPF5 FYCO1 CREB1
